Organism: Xenopus laevis
Source: Gene Ontology annotations
Aspect: molecular function
Evidence codes: IEA electronic annotation

Genes annotated directly (2):
- dhcr7.L: enables, IEA
- dhcr7.S: enables, IEA

GO term: 7-dehydrocholesterol reductase activity
Catalysis of the reaction: cholesterol + NADP+ = 7-dehydrocholesterol + H+ + NADPH.
Identifier: GO:0047598
Parent terms: is a oxidoreductase activity, acting on the CH-CH group of donors, NAD or NADP as acceptor
